# Emotional Problems

Organism: Homo sapiens
Source: Harmonizome dataset DisGeNET Gene-Phenotype Associations
Set type: phenotype
Association: gene-phenotype associations curated from genetic association studies
Measurement: genetic association by data aggregation from genome-wide association and other genetic association studies

Genes (13):
- CRP (C-reactive protein)
- TPH2 (tryptophan hydroxylase 2)
- DRD4 (dopamine receptor D4)
- NR3C2 (nuclear receptor subfamily 3 group C member 2)
- COMT (catechol-O-methyltransferase)
- SLC6A4 (solute carrier family 6 member 4)
- WASF3 (WASP family member 3)
- GSS (glutathione synthetase)
- MTHFR (methylenetetrahydrofolate reductase)
- CDKN2A (cyclin dependent kinase inhibitor 2A)
- LEP (leptin)
- CHDH (choline dehydrogenase)
- BRCA1 (BRCA1 DNA repair associated)

Link: https://www.disgenet.org/browser/0/1/0/C0677660
